Organism: Mus musculus
Source: Alliance of Genome Resources curated wild-type expression
Aspect: anatomical structure

Genes expressed here (2):
- Gtf2ird1 (general transcription factor II I repeat domain-containing 1): (TS28, knock-in reporter) PMID:17239664
- Pdgfa (platelet derived growth factor, alpha): (TS28, knock-in reporter) PMID:25166724

Structure: loop of Henle of renal medulla
Identifier: EMAPA:35460
Parent terms: part of renal medulla
